Gene set: PBMC cell line
Species: Homo sapiens
Database: Enrichr library Tissue Protein Expression from ProteomicsDB
Set type: proteins with high abundance in a cell line or tissue by mass spectrometry
Resource: https://www.proteomicsdb.org/

Genes (301):
OR5M8, IFNA14, PLAC8, F2RL3, SIGLEC7, RGPD8, TCF7, ASB8, PRSS57, RTP3, ZNF366, CFAP276, KCNA3, P2RY8, KRTAP19-5, CSTL1, SERHL, RADIL, ZNF333, CEACAM16, NPBWR2, TRPM6, ACSBG1, FZD3, DCSTAMP,
SLC17A9, MATCAP2, PROCA1, C16orf54, CCR6, POLR3K, EME2, SIX2, TMEM215, RORA, NR5A2, NELL1, RFPL1, TBX15, NCF1B, MSS51, CD244, MGAT4C, KCNJ16, RNF212, TAL1, ZNF441, PAX5, MPL, CCR4,
GZMM, CLEC2L, FAM13C, FKTN, EVI2A, KCNC1, CHRM4, SPESP1, LUZP4, FANK1, GRM3, GHSR, ZNF585B, IL32, PAX9, TPGS2, CENATAC, TMEM74, ACCSL, HTR6, SLC45A1, DNAI3, ZNF818P, OTOGL, ZNF701,
TFDP3, LILRA5, RBM48, SH2D2A, PTGIR, MXI1, PPP2R3C, ZBTB12, POFUT3, CACNA1I, DCAF17, PHF13, BDNF, ZMYM6, PROP1, ZNF700, ZNF789, LINC02875, STIMATE, DCLK3, SH3BP5, GJB5, CYTIP, DLX3, ABCC9,
RBFOX1, RASD2, DKK1, LBX2, SPAG8, FAM193B, LEF1, DYNLT5, NIPAL3, MR1, KCNA2, C1orf115, SPINK6, NLGN4Y, WNT3, RNF166, DORIP1, GPR84, ZNF813, TNFSF14, CXCR5, MTF1, GAL3ST3, PMS2P1, HRH2,
MCMDC2, ATP13A5, CATSPER2, LACTBL1, LINC01549, WFDC1, MSC, ZNF154, ZNF563, RARB, PPP1R3E, KIR3DL2, USP12, NEIL2, OR4S2, MILR1, DUOXA2, SCML4, ZNF98, TTC23L, FOXN2, TOX, MFSD8, PPM1M, AQP9,
CD40LG, HOATZ, CMTM5, H3-5, ST6GALNAC3, ZNF525, ADAMTS2, CCNP, EOMES, ZFYVE28, BIRC7, NFE2L3, STUM, BTBD2, TRGV3, GATA5, ZNF543, TTC16, KLHDC7B, BMP6, C6orf141, KCTD4, HOXB13, IFNB1, TLNRD1,
KPNA5, ZNF571, POU2F2, TBX21, SOX11, C1orf185, HCFC1R1, ZNF83, OR2V1, FCER1A, MYB, PHF11, EGFL8, C1orf159, ITGB3BP, KLHL32, IRX2, TBX5, PGAP2, CD300LF, CLDN9, ZSCAN16, ZNF793, MAGEB6, FAM78A,
ISL2, DCDC2B, HLF, SLC66A1LP, CARD6, SHC2, KRABD1, FTHL17, HOXA2, CNTD1, TSPYL2, FOXG1, SIX1, LINC01546, WDR31, TERB1, MFSD11, CEBPA, TCP10L, SLC13A4, KCNK6, SSX4, ASTL, OAZ1, WASHC2A,
DSCR8, ZNF137P, RTL8B, GZMH, P2RY1, CLEC3A, ATG4A, PIK3CD-AS1, ZNF302, IL2RG, BPIFB6, TXNRD3, DNAAF8, LPAR5, SP8, ZBTB22, DDX53, LY6G6F, ZNF146, SLC25A37, COX6A2, KICS2, LY9, NCF1C, TAS2R38,
ZC3H12A, SHD, GAS2L3, SHISA8, PCDHB3, DUSP7, GMCL2, TLR4, PPP1R26, ZNF367, MAP3K10, SLC37A1, SLA2, KCNK9, SLC35D3, RPL3L, TBX6, ATP5MC1, FKBP1B, CD1E, ZNF71, LIPM, BCL6B, CITED1, PRR7,
C22orf15, POTEJ, TSPAN32, SNRPN, PARP15, DISP3, RND2, SAMTOR, DTHD1, TCL1A, PHF24, OLIG3, SPAG16, SWSAP1, RIMS3, RIMKLA, ADAMTS18, C1QTNF4, TCHHL1, MFSD2B, GNLY, SMAD9, SIGLEC10, IRX3, TRAT1,
ITK
